Transcription factor: SP100 (SP100 nuclear body protein)
Species: Homo sapiens
Database: ChEA3 tissue library, ovary
Content: genes co-expressed with the factor in samples of this tissue

Co-expressed genes (300):
ASAH2B, PARP12, SAMD9L, MPEG1, FGD2, PPEF1, KRTAP10-8, WIPF1, CD2, MPV17L, PTGDR, CD247, DAPK2, MAF, APOL6, ZNF101, LRMDA, HNRNPA1P76, LYRM7, HLA-DQA1, DRC5, FIS1, AKR1D1P1, EFHC1, CTSS,
IGHA1, HELB, IGBP1P1, CFLAR, CA5A, IGLV2-18, BRWD3, IL17REL, CA15P2, MPC1L, FRK, PHC3, RP11-874G11.1, AC006466.5, NAA11, MAPKAPK5, IGLV10-67, RP11-385M4.2, USF1P1, BTBD9, KLHL6, AKAP13, RP11-124L9.2, METTL2B, GSG1L,
AGO3, LAIR1, AC006499.2, MEF2C, DLEU1, ADAMTSL3, FGF13, RPS19P6, NTRK3, SAMD11P1, EXOC3L4, CBLN3, GBP4, DPRXP2, FAM241A, NIBAN3, GABPB2, RPAP2, HECA, RASEF, WDFY4, ZNF506, SPATA6, ZNF26, EVI2B,
IGHV3-22, KB-1183D5.16, OR7E39P, CASP10, TRBV18, AC129492.1, CCDC180, PCSK7, ANKRD44, CADM3, CIITA, YTHDF2P1, STAB1, PECAM1, TMC8, GTF2H2, TNIP3, ZNF587, SOD2, MTCO1P9, ORAI2, NOPCHAP1, ZNF154, IGLV2-33, TMEM45A,
TMEM116, TRIM38, ZNF280D, WDPCP, ZNF445, SLC35E3, RFX3, AL356289.1, CDKL5, HMCN2, RASA4, IGLV10-54, RCSD1, ELMOD3, TIGIT, ZNF460, CYSLTR1, FAM221A, TOGARAM2, ADGRE2, ZBTB25, SIGLEC10, SLC4A8, FSIP2, PGBD4,
APOL3, RILPL2, RP11-357G3.1, FOXP1, ADA2, PLEKHM1P1, ASTN2, SSTR2, CYP3A5, LPP, AKNA, PTCHD1, CACNA1A, CASP8, NCKAP1L, ZNF426, LCP2, CFAP54, TBC1D8B, C2orf81, LPO, ODF2L, APLNR, ZNF556, C4orf36,
RPL29P11, STAT5A, BTN3A2, SAG, MIPOL1, SLFN5, SLC15A3, PEX26, HNRNPA1P54, USP33, MORC4, CHRNB1, DFFB, GTF2IRD2, LL22NC03-22A12.12, NANOGNBP1, HINFP, GNRHR2, GAL3ST4, MYH11, CD37, OR5BD1P, CD53, UBA7, ZNF844,
CLN5, TRMT9B, NANOG, SLC38A6, NEDD4, TSPAN10, NOTCH4, PTPRC, DOCK2, HLA-DPA1, DACT3, NLRC3, RP11-229P13.2, PLXDC1, PLEKHA3, TMEM212, AC073065.3, MAP4K1, FNDC1, INTU, STAT2, HOOK3, KLRD1, STRC, KCNA2,
NLRC5, TRANK1, APOL4, CSF1R, PGM5P2, SPIB, ACE, ACTG2, CCL5, BLOC1S6, IGLVI-70, ABCC9, MANSC1, NUGGC, SIT1, LILRB4, ALG11, RNF125, OR4A3P, LAPTM5, LAT2, CLEC4GP1, CD3G, KPNA5, CD4,
GSAP, CLC, BCL11B, RP11-568K15.1, GDPGP1, ACOT11, CAPS, RP11-286N22.8, SZT2, MDM4, TRBV20-1, PSD4, SAR1B, MAGI2, ELFN1, DOCK4, ZSWIM1, FCGR2B, BORCS8, KIAA1328, ANP32AP1, KMT5AP1, IGKV1OR2-108, XRN1, FAM228B,
TRAC, PCNX2, TRIM69, NEGR1, UTP25, IL2RB, ATXN3, SLC22A20P, MBD5, GPR31, LGALS9, PLCB1, GK5, ONECUT1, C6orf132, SH3TC2, TMPRSS13, LDLRAD4, SGK3, MS4A6A, CCDC122, CREBRF, AP1M1, POU2AF1, AC233755.1,
NCKAP5L, PCDHA4, IRF8, ANKRD24, FTO, ITGB2, HLA-B, IGSF6, ATP9B, JAK3, C1QB, RP1-203P18.1, POU5F2, PUS7L, TRIM72, TAPBP, CD19, TBC1D27P, ZNF382, ZNF814, ADAM32, PCDHGA6, CYTH4, CCDC125, ADAMTS4
